# small molecule transport: decreased (cholesteryl acetate)

Organism: Saccharomyces cerevisiae S288C
Source: Saccharomyces Genome Database phenotype annotations

Genes whose perturbation gives this phenotype (3):
- PRY1 (sterol-binding protein): null, classical genetics PMID:23027975
- PRY2 (sterol-binding protein): null, classical genetics PMID:23027975
- PRY3 (Pry3p): null, classical genetics PMID:23027975

Parent terms: is a small molecule transport: decreased
